# HES5 (hes family bHLH transcription factor 5)

Organism: Homo sapiens
Source: ChEA3 tissue library, retina
Content: genes co-expressed with the factor in samples of this tissue

Co-expressed genes (300):
FAT3, ADGRL3, TET1, NOTCH1, PRDM13, ZEB2, H4C6, RORB, RPL17P19, SLCO5A1, RGS22, RP11-598O12.1, FRYL, TTC23L, RP11-768G7.1, KALRN, CHD7, RP11-183E9.2, BAZ2B, ZNF704, RP11-112L18.1, ZNF292, TRDMT1, TRIM13, FAM184B,
HMX1, CSRNP3, EPHB2, PGAM1P9, ILDR2, IFNK, PHIP, AC073109.2, MRPS21P3, FOXP2, DST, ANKRD36C, HMGB1P41, PTPRG, RPL7L1P8, VENTXP7, CTB-179I1.1, MEIS1, ANKRD36, RP11-342L8.2, RP11-131K17.1, THAP12P2, NBEA, SPINK7, NRARP,
LFNG, RP5-837I24.1, HMGN2P30, NPM1P41, RPS3AP42, ST13P20, ANKRD26P4, RP11-87N24.1, EEPD1, ZNF385D, STON2, RP11-98H4.4, EIF4EP3, RP11-759A9.2, RP11-57B24.2, RP11-203L2.3, RP11-648L3.1, TTC21B, ZBTB10, WDFY3, CTB-179I1.2, AC004945.1, RP11-408A13.2, PCDHGB9P, RP5-837I24.5,
GJE1, MED28P8, RP11-712B9.6, NEUROG2, UBR5, RP11-95P9.1, RP11-373N22.4, PTPRQ, RP11-20P5.2, PCDHB19P, RP11-98H4.1, PGBD4P3, PRRT4, RPL21P32, RP11-621K7.1, RP11-116O11.2, RP11-428L21.2, ILF2P1, RP11-15B24.3, CNTLN, BOLA2P3, AMER2, LRP6, MAGI1, AC006994.1,
LRRTM3, SCAND3P1, RP11-154D3.1, RP11-70K10.2, SLC35E2A, RP11-311B14.1, CTD-2530H12.5, BTF3P12, ADGRB3, DNAJA1P5, ANKRD20A2P, LGR4, HDAC4, PCDHGB8P, CTC-563A5.4, DLL1, PHB1P13, BTNL2, PCM1, SSBP2, CFL1P7, RP11-665C14.1, RP1-28C20.1, SNX18P4, ZC3H12C,
CTC-303L1.1, RP4-730K3.3, OTUD4P1, PSAPL1, PCDHB12, GS1-165B14.2, RFX3, SACS, NDUFB11P1, RP1-209B5.2, RP11-144C15.1, AC092881.1, HGFAC, THSD7A, TNRC18P1, WDR33, ADGRV1, GXYLT1P3, LCORL, GLI3, H1-2, LHX9, YBX1P3, RP11-1023L17.1, IGSF9B,
PCDHB3, RP11-82O2.2, RP11-144C15.2, RP11-744O11.2, ARID1B, RP11-486G15.1, RP11-119F7.3, ARHGEF26, AC145141.1, ZNF608, CLVS1, CTD-2146O16.1, DDX10P1, SAMM50P1, RP11-10G15.4, DENND11, CTAGE14P, SLC2A3P2, CENPC, PCDH9, FBXW7, RP11-521A24.1, AC130709.1, RP11-441M10.1, RP11-108M11.3,
SUGT1, N4BP2, PVRIG, RP11-57B24.1, JKAMPP1, PROKR1, RP11-20I6.1, RP1-134O19.3, TSPYL6, MED13L, ACTG1P18, AC000374.1, ATF7IP, KCTD10P1, FNTAP2, RP11-780M14.1, RBM12B, KCNRG, STAG1, AC069063.2, RIMBP3C, INSYN2A, RP11-46A10.6, RP11-65E10.1, RP11-616L12.4,
RP11-195B21.3, RP11-73E6.2, FAT4, BARD1, RP11-204M4.1, RP11-885B4.2, CPSF6, SNRPGP18, ZNF644, COL2A1, LIPT1P1, RP1-283E3.4, PHB1P7, AC092835.2, RP3-465N24.5, PHF14, RP11-218C23.1, GPR171, H4C5, PCNAP1, PHF20L1, RP11-524C21.1, STON1-GTF2A1L, SNX18P8, ANKRD36B,
ZNF454, MRPL22P1, HDAC9, SNRPEP8, NEUROG3, RPL36P19, MBL2, AC159540.14, TAS2R3, RIF1, CHAT, GAPDHP42, MYO16, HADHAP1, RP11-74K11.1, HSPD1P14, ZBTB37, BTG1P1, RP11-174F8.1, RP11-485C11.1, SRGAP3, RP11-357G3.1, ZNF484, MMP16, ACVR2B,
MVB12B, CTD-2119L1.1, RPL18P10, H2BC3, NANOGP4, PLXNC1, FAHD2P1, RP3-354N19.3, RP11-61K20.1, RP11-673D15.7, EQTN, AC019070.1, RPS20P5, TAS2R64P, P2RY12, ADGRL2, MYB, NKD2, ENPP7P10, FIGNL2, RP11-974F13.5, ZSCAN23, ZNF638, GUSBP9, MIR1915HG,
RP11-317F20.2, AP000925.2, ASCL1, CTD-2517O10.5, KDM5A, RP11-335E14.1, RP11-142C4.4, TH, CRACD, PLXNA2, ARHGEF19, SBF1P1, PHB1P6, ATP6V1G1P4, RP11-124L9.1, NAT8, PPP3R2, RP11-1008M1.1, RP11-146D12.6, RP11-327I22.3, MTND1P19, NDUFB4P2, CBX5P1, ERCC6L2, PRSS37
